# mmu-miR-31-3p

Organism: Mus musculus
Source: DIANA-TarBase v9

Targets supported by HITS-CLIP (175):
Zfr, Ube2j1, Orc3, Rps6ka3, Trmt10c, Abhd13, Slc16a1, Sar1a, Znrf3, Ptprk, Srgap2, Ehbp1, Musk, Foxn3, Zmym2, Nrp2, Ints6, Prkar2a, Sema3d, Lrrk1, Gsk3b, Nfatc3, Gpbp1, Nop9, Megf9,
Tvp23b, Inhbb, Hipk1, Foxo1, Kdm2a, Ago1, Zfp148, Abca5, Zdhhc17, Ube3a, Mecom, Vezf1, Nfib, Ipo7, Bltp1, Usp25, Cxxc5, Lamc1, Lrp5, Thoc2, Snx5, Atad2b, Fis1, Mest, Zfp451,
Ssrp1, Necap1, Slc9a6, Ireb2, Cdk14, Npm1, Nsmaf, Sec61a2, Usp48, Dgkd, Slc5a3, Actr1a, Dock7, Dip2c, Capza2, Pnrc2, Mbnl2, Bag5, Mllt6, Dcaf7, Uchl3, Exoc3, Map2k3, Timp3, Ppm1a,
Synj1, Atp11b, Adamts2, Tsc22d2, Zfp292, Taf13, Pcm1, Mxd4, Nfix, Dek, Sema7a, Sf3b1, Nol8, Rbm14, Ppp2r5c, Rdh5, Treml2, Tmem59, Gmfb, Psd3, Slc38a1, Spen, Fbxl3, Lpin2, Slc71a2,
Dnajc5, Camk2d, Hic2, Sec31a, Lrrc42, Rabgap1, Tnfsf9, Prpf4b, Tnpo3, Elk1, Prkx, Chp1, Nfat5, Vmp1, Ugcg, Chd1, Fbxw7, Dop1a, Scaf4, Srebf2, Ccn4, Mapk1ip1l, Mtmr12, Lrch2, Snx2,
Myo9a, Myh3, Eif4g1, Prdm1, Ddx42, Rere, Cpeb4, Rif1, Lats1, Glul, Map1a, Ccdc6, Ckap5, Cct3, Vdac1, Arhgef17, Jmjd1c, Sppl2a, Plekha2, Gtf3c2, Atxn7l3, Ep300, Ssr4, Zbtb39, Tob1,
Herc1, Zfhx4, Ppp2ca, Zfc3h1, Senp7, Ap2b1, Dyrk1a, Smg6, Klhl15, Usp24, Clock, Fnip1, Pnisr, Tex2, Hnrnpd, Zfp462, Srrm2, Epb41l2, Slc8a1, Aff4, Taok1, Akap9, Fxr1, Hipk2, Bach1
